SIPA1L2
Homo sapiens, miEAA, NPInter mature

microRNAs (138):
hsa-miR-548i, hsa-miR-607, hsa-miR-486-3p, hsa-miR-16-1-3p, hsa-miR-548t-5p, hsa-miR-641, hsa-miR-216b-5p, hsa-miR-548a-5p, hsa-miR-3126-3p, hsa-miR-302d-3p, hsa-miR-1231, hsa-miR-2117, hsa-miR-596, hsa-miR-573, hsa-miR-4284, hsa-miR-27b-3p, hsa-miR-655-3p, hsa-miR-29a-3p, hsa-miR-3128, hsa-miR-7-2-3p, hsa-miR-26a-2-3p, hsa-miR-522-3p, hsa-miR-3143, hsa-miR-543, hsa-miR-944,
hsa-miR-514b-3p, hsa-miR-216a-3p, hsa-miR-15a-3p, hsa-miR-26b-3p, hsa-miR-149-3p, hsa-miR-33b-3p, hsa-miR-136-3p, hsa-miR-199a-3p, hsa-miR-513c-5p, hsa-miR-1256, hsa-miR-199b-3p, hsa-miR-194-5p, hsa-miR-548b-3p, hsa-miR-767-3p, hsa-miR-577, hsa-miR-624-3p, hsa-miR-616-3p, hsa-miR-221-3p, hsa-miR-302a-3p, hsa-miR-549a-3p, hsa-miR-224-3p, hsa-miR-302f, hsa-miR-520d-3p, hsa-miR-3182, hsa-miR-381-3p,
hsa-miR-590-3p, hsa-miR-567, hsa-miR-609, hsa-miR-548n, hsa-miR-922, hsa-miR-372-3p, hsa-miR-888-3p, hsa-miR-21-3p, hsa-miR-3065-3p, hsa-miR-424-3p, hsa-miR-369-3p, hsa-miR-582-3p, hsa-miR-6838-5p, hsa-miR-548h-5p, hsa-miR-186-3p, hsa-miR-338-3p, hsa-miR-891b, hsa-miR-2116-3p, hsa-miR-330-3p, hsa-miR-218-1-3p, hsa-miR-140-3p, hsa-miR-127-3p, hsa-miR-302c-3p, hsa-miR-4288, hsa-miR-548d-3p,
hsa-miR-100-3p, hsa-miR-33a-3p, hsa-miR-4273, hsa-miR-132-3p, hsa-miR-15b-3p, hsa-miR-190a-5p, hsa-miR-323a-3p, hsa-miR-654-3p, hsa-miR-2278, hsa-miR-524-3p, hsa-miR-302b-3p, hsa-miR-200b-3p, hsa-miR-212-3p, hsa-miR-371a-3p, hsa-miR-632, hsa-miR-3174, hsa-miR-497-3p, hsa-miR-506-3p, hsa-miR-3176, hsa-miR-142-3p, hsa-miR-500a-3p, hsa-miR-32-3p, hsa-miR-7-1-3p, hsa-miR-200c-3p, hsa-miR-10b-3p,
hsa-miR-559, hsa-miR-375-3p, hsa-miR-96-3p, hsa-miR-548w, hsa-miR-1284, hsa-miR-4307, hsa-miR-548j-5p, hsa-miR-1206, hsa-miR-103a-2-5p, hsa-miR-154-3p, hsa-miR-548l, hsa-miR-300, hsa-miR-373-3p, hsa-miR-124-3p, hsa-miR-107, hsa-miR-548c-3p, hsa-miR-4264, hsa-miR-921, hsa-miR-452-3p, hsa-miR-3168, hsa-miR-1229-3p, hsa-miR-148a-3p, hsa-miR-548k, hsa-miR-935, hsa-miR-29b-2-5p,
hsa-miR-205-3p, hsa-miR-195-3p, hsa-miR-4303, hsa-miR-3152-3p, hsa-miR-1910-5p, hsa-miR-29c-3p, hsa-miR-802, hsa-miR-3121-3p, hsa-miR-4326, hsa-miR-190b-5p, hsa-miR-219a-1-3p, hsa-miR-323b-3p, hsa-miR-9-3p
